# congenital myopathy 17

Organism: Drosophila melanogaster
Source: Alliance of Genome Resources disease annotations
Evidence codes: IEA electronic annotation

A congenital myopathy that is characterized by hypotonia and respiratory insufficiency present at birth with associated with high diaphragmatic dome on imaging and that has material basis in homozygous mutation in the MYOD1 gene on chromosome 11p15.

Associated genes (1):
- nau (nautilus): implicated via orthology, IEA based on MYOD1 (Hsa)

Identifier: DOID:0081349
Synonyms: CMYO17; CMYP17; congenital myopathy with diaphragmatic defects, respiratory insufficiency, and dysmorphic facies; MYOD1-RELATED CONDITION; MYODRIF; MYOPATHY, CONGENITAL, DUE TO MYOD1 DEFICIENCY
Parent terms: is a autosomal recessive disease; is a congenital myopathy; is a respiratory failure; is a Facies
